Organism: Homo sapiens
Source: ChEA3 tissue library, muscle
Content: genes co-expressed with the factor in samples of this tissue

Co-expressed genes (300):
MAGI2, EPB41L4A, ZNF765, SMAD2, ZNF382, ZNF660, CDKL5, DDHD1, ZNF347, ZNF8, ZNF562, NOPCHAP1, ZNF813, DPY19L2P2, ZNF200, ZNF480, CCDC30, ZNF793, TPM3P9, RP11-124L9.2, ZNF426, ZNF571, SLC4A8, HELB, INTU,
LCLAT1, RPAP2, ZNF780A, ZDHHC15, RP11-111M22.2, RP11-646I6.3, SFT2D2, ZNF431, ZNF891, ALG11, HLA-L, TPH2, ZKSCAN3, SLFN12L, ZNF493, ATXN3, RP11-169L17.3, CEP43, SIGLEC10, B4GALNT2, ZNF675, TEX9, ZNF773, ERVW-1, SSTR2,
RP11-226E21.4, EFHC1, CTD-2554C21.2, SLC27A5, CA5B, PRDM7, GLB1L3, KIAA1328, ZNF37A, PDE6A, IQCF3, ZNF445, TRMT9B, FSIP2, MMS22L, TIGD1, C12orf76, SLC44A3-AS1, ZNF26, WTIP, LRRC57, ODF2L, ADAM32, GOLGA2P5, STK33,
FAM228B, MTRFR, WHAMMP3, FAM227A, PRDM5, ZNF788P, HSD17B2, ZBTB8B, C4BPB, ZNF519, CCDC148, ADH4, CLN5, IGFL4, PUS7L, PGBD2, OLA1P3, IKZF3, CFAP92, SFXN2, CTD-2311M21.2, NPAP1, ACSM2A, OPHN1, CCDC125,
FAM221A, NIBAN3, CCDC122, FBXO24, GALR1, SULT1C5P, PCDHA4, SPATA6L, CFAP69, ZNF225, FOXL2NB, FRRS1L, ZNF506, FRK, SSBP2, ATP9B, KYNU, AL023806.1, ZFP14, POU5F2, ZNF470, CECR7, RNFT2, C2orf81, ITK,
KIF6, RASEF, CYP3A5, MACROD2, RP11-536C10.3, KLRD1, ZNF37BP, SPEF2, GSTO2, SLC14A2, SHPRH, ZNF529, ACSBG1, ADGRF1, RP11-308D16.2, CFAP221, FCRL5, FBXO15, ABHD12B, TPTE2P2, RAD51D, SRD5A1, UTS2B, FAM47E, ZNF850,
CCDC171, CCDC169, RP11-455G16.1, CYP46A1, KIR3DX1, TBC1D32, TPK1, ZNF471, FAM241A, CFL1P1, PEX26, EIF4E, HINFP, TTC34, WDPCP, WDR93, RP11-307A17.2, PLEKHD1, FLVCR1, CATSPERG, GOLGA2P11, CRYBB2P1, CYB5R4, ANKLE1, FGF13,
AC008072.1, RP11-10O17.1, ZNF320, ZC3H14, PPIP5K2, CCSER1, HLA-DQA1, SZT2, C12orf60, IYD, CCDC144A, UNC80, NXNL2, NPFFR1, CA5A, OR7D2, XRCC2, SLC22A25, B3GAT1, SACK1F, ZNF713, RDH16, ANXA13, SLC35E3, SCG3,
SLC35F4, REDIC1, RP11-749H20.3, ALPK1, MIPOL1, RP11-74M13.4, ASB3, PATE4, EFCAB3, MCF2L2, SPN, TYW5, ZSCAN30, ZNF670-ZNF695, PDE12, DELEC1, ZNF549, GYG2P1, ACBD7, ZNF766, TRAPPC3L, SHC4, SULT1B1, EFCAB11, TSPAN10,
PPP5D1P, UGT1A1, ADAMTSL3, ZNF224, PHACTR3, CHMP1B2P, NAPG, KPNA5, KLHL6, KIAA2012, DYNAP, CLLU1, ZC3H11D, CHRM5, INO80C, TCAF2, BCAS4, ZNF101, PLEKHA5, LILRA2, APOL4, ASTN2, ANKRD36BP2, SIGLEC8, KCNV1,
CCDC144BP, USP8, TMC2, RILPL2, KLF8, KRABD5, XKR4, ARHGAP15, EYS, NME7, LINC02898, CSPG4P12, CHST12, ORC4, LILRB4, SERPINA10, CNKSR3, FCRL3, ANKUB1, SCIN, REL, TMEM212, TMEM236, SPTLC3, BLOC1S6,
POTEC, ATP6V0A2, SUCLG2P4, MTO1, CHP2, FMO5, DNAH7, THUMPD1, EPPIN, RP11-203I2.2, MAB21L3, AKR1B15, LINC00680, AP3B2, ZNF429, RGS13, RABGAP1L, RP11-9J18.1, ZNF483, PPP2R2B, KCNMB3, RP11-484L7.2, CPN2, LRRC74B, USP33

Transcription factor: ZNF611 (zinc finger protein 611)
